Organism: Danio rerio
Source: Alliance of Genome Resources curated wild-type expression
Aspect: zebrafish anatomy

Genes expressed here (3):
- kera (keratocan): (Hatching:Long-pec, RNA in situ) PMID:17965408
- scinla (scinderin like a): (Hatching:Long-pec, RNA in situ) PMID:19681161
- lamb2 (laminin subunit beta 2): (Pharyngula:Prim-5, RNA in situ) PMID:19736328

Structure: corneal primordium
Portion of tissue that is part of the eye and gives rise to the mature, fully layered cornea.
Identifier: ZFA:0001688
Parent terms: is a anatomical entity; is a portion of tissue; part of eye
